Relations of Homo sapiens MARF1 in curated interaction databases, through Pathway Commons

MARF1 interacts with AGO2 (BioGRID) [PMID 29395067]; ALDH16A1 (BioGRID) [PMID 35271311]; ALG13 (BioGRID) [PMID 29395067]; APPL1 (BioGRID) [PMID 35271311]; ARHGAP18 (BioGRID) [PMID 35271311]; ARID3A (IntAct/BioGRID) [PMID 27173435]; ARID3B (IntAct/BioGRID) [PMID 27173435]; ATXN2 (BioGRID) [PMID 29395067]; C15orf39 (IntAct/BioGRID) [PMID 27173435]; CADPS (BioGRID) [PMID 33961781]; CAPZB (BioGRID) [PMID 35271311]; CEP85 (BioGRID) [PMID 29395067]; CLTA (BioGRID) [PMID 35271311]; CLTB (BioGRID) [PMID 35271311]; CLTC (IntAct/BioGRID) [PMID 26496610, 29395067]; CNOT1 (BioGRID) [PMID 29395067]; CNOT3 (BioGRID) [PMID 29395067]; CNOT9 (BioGRID) [PMID 29395067]; CPEB1 (IntAct/BioGRID) [PMID 35140242]; CPEB4 (BioGRID) [PMID 29395067]; CREBBP (IntAct/BioGRID) [PMID 27173435]; CRK (BioGRID) [PMID 29395067]; CRKL (IntAct/BioGRID) [PMID 26496610, 29395067]; CTBP1 (IntAct/BioGRID) [PMID 27173435]; CTBP2 (IntAct/BioGRID) [PMID 27173435].
MARF1 interacts with CUL3 (BioGRID) [PMID 35563538]; CYLD (BioGRID) [PMID 29395067]; DCAF4 (BioGRID) [PMID 37689310]; DCP1A (IntAct/BioGRID) [PMID 26496610, 29395067]; DCP1B (BioGRID) [PMID 29395067]; DCP2 (BioGRID) [PMID 29395067]; DDX3X (BioGRID) [PMID 29395067]; DDX6 (BioGRID) [PMID 29395067]; DNAJC10 (BioGRID) [PMID 29395067]; EBF3 (IntAct/BioGRID) [PMID 27173435]; ECSIT (IntAct/BioGRID) [PMID 27173435]; EDC3 (BioGRID) [PMID 29395067]; EDC4 (BioGRID) [PMID 29395067]; EIF4ENIF1 (IntAct/BioGRID) [PMID 27173435, 29395067]; ELAVL1 (BioGRID) [PMID 19322201]; ELOB (BioGRID) [PMID 31253590]; ENTR1 (BioGRID) [PMID 29395067]; ERF (IntAct/BioGRID) [PMID 27173435]; FAM120C (BioGRID) [PMID 29395067]; FAM193A (BioGRID) [PMID 29395067]; FBRS (IntAct/BioGRID) [PMID 27173435]; FBXL19 (IntAct/BioGRID) [PMID 27173435]; FUBP3 (BioGRID) [PMID 29395067]; FXR2 (BioGRID) [PMID 29395067]; GNB2 (BioGRID) [PMID 37689310].
MARF1 interacts with GOPC (BioGRID) [PMID 29395067]; GSC2 (IntAct/BioGRID) [PMID 32296183]; GTPBP1 (BioGRID) [PMID 29395067]; GTSE1 (IntAct/BioGRID) [PMID 26496610]; HELZ (IntAct/BioGRID) [PMID 27173435, 29395067]; HNRNPA2B1 (BioGRID) [PMID 35271311]; IGF2BP1 (BioGRID) [PMID 29395067]; INCA1 (IntAct/BioGRID) [PMID 32296183]; KIAA1671 (IntAct/BioGRID) [PMID 27173435]; KIFBP (BioGRID) [PMID 29395067]; KRAS (BioGRID) [PMID 35271311]; LMNA (BioGRID) [PMID 35271311]; LSM14A (BioGRID) [PMID 29395067]; LSM14B (BioGRID) [PMID 29395067]; LZTS2 (BioGRID) [PMID 29395067]; MAPRE3 (BioGRID) [PMID 34079125]; MEX3B (BioGRID) [PMID 29395067]; MKRN2 (BioGRID) [PMID 29395067]; MOV10 (BioGRID) [PMID 29395067]; MTNR1B (IntAct/BioGRID) [PMID 26514267]; MYCN (BioGRID) [PMID 35013218]; N4BP1 (BioGRID) [PMID 29395067]; NISCH (IntAct/BioGRID) [PMID 27173435]; NUP43 (BioGRID) [PMID 37689310]; NUP50 (IntAct/BioGRID) [PMID 27173435].
MARF1 interacts with PAN2 (IntAct/BioGRID) [PMID 27173435]; PAN3 (IntAct/BioGRID) [PMID 27173435]; PATL1 (BioGRID) [PMID 29395067]; PCGF3 (IntAct/BioGRID) [PMID 27173435]; PCGF5 (IntAct/BioGRID) [PMID 27173435]; PEX14 (IntAct/BioGRID) [PMID 32296183]; POM121 (IntAct/BioGRID) [PMID 27173435]; POM121C (IntAct/BioGRID) [PMID 27173435]; PPP1CA (IntAct/BioGRID) [PMID 19389623]; PRICKLE4 (BioGRID) [PMID 33961781]; PRMT1 (BioGRID) [PMID 29395067]; R3HDM2 (BioGRID) [PMID 29395067]; RAF1 (BioGRID) [PMID 36244648]; RB1 (IntAct/BioGRID) [PMID 27173435]; RBL1 (IntAct/BioGRID) [PMID 27173435]; RBM5 (BioGRID) [PMID 35271311]; RHOA (BioGRID) [PMID 35271311]; RNF2 (IntAct/BioGRID) [PMID 27173435]; RRAS2 (BioGRID) [PMID 35271311]; SAMD4B (BioGRID) [PMID 29395067]; SMAP2 (BioGRID) [PMID 29395067]; SOWAHA (IntAct/BioGRID) [PMID 27173435]; SOX2 (BioGRID) [PMID 34732716]; STAG2 (BioGRID) [PMID 31010829]; STAU1 (BioGRID) [PMID 29395067, 36232890].
MARF1 interacts with STIL (BioGRID) [PMID 34079125]; TBK1 (BioGRID) [PMID 29395067]; TBKBP1 (BioGRID) [PMID 29395067]; TCF4 (IntAct/BioGRID) [PMID 32296183]; TDRD3 (BioGRID) [PMID 29395067]; TERF2 (BioGRID) [PMID 20811636]; TNRC6A (BioGRID) [PMID 29395067]; TNRC6B (BioGRID) [PMID 29395067]; TP53 (BioGRID) [PMID 32807901]; TRAPPC2 (BioGRID) [PMID 35271311]; TRAPPC2B (BioGRID) [PMID 35271311]; TRIM25 (BioGRID) [PMID 29117863]; TRIM26 (BioGRID) [PMID 29395067]; TRIM56 (BioGRID) [PMID 29395067]; TRIP6 (BioGRID) [PMID 29395067]; UBAP2L (BioGRID) [PMID 29395067]; UBE3A (IntAct/BioGRID) [PMID 32296183]; UPF1 (BioGRID) [PMID 29395067]; VIRMA (BioGRID) [PMID 29507755]; WDR5 (IntAct/BioGRID) [PMID 32296183]; XRN1 (BioGRID) [PMID 29395067]; YTHDF1 (BioGRID) [PMID 29395067]; YTHDF2 (BioGRID) [PMID 29395067]; YTHDF3 (BioGRID) [PMID 29395067]; ZC3H7A (BioGRID) [PMID 29395067].
MARF1 interacts with ZC3HAV1 (BioGRID) [PMID 29395067]; ZFP36 (BioGRID) [PMID 29395067].